Organism: Xenopus tropicalis
Source: Alliance of Genome Resources disease annotations
Evidence codes: IEA electronic annotation

Associated genes (1):
- dst (dystonin): implicated via orthology, IEA based on DST (Hsa)

Disease: lethal congenital contracture syndrome 12
A lethal congenital contracture syndrome characterized by onset in utero that results in death in utero or during the perinatal period unless there is significant medical intervention, including mechanical ventilation and parenteral/ tube-feeding; however these patients also die in infancy or in the first years of life that has material basis in homozygous mutation in the dystonin gene on chromosome 6p12.
Identifier: DOID:0061268
Parent terms: is a lethal congenital contracture syndrome
